Organism: Homo sapiens
Source: Harmonizome dataset CTD Gene-Chemical Interactions
Set type: chemical
Association: gene-chemical associations by manual literature curation
Measurement: association by literature curation

Genes (7):
IL6, TRPV1, VEGFA, PECAM1, TNF, CALCA, NOS2

Gene set: calcitonin gene-related peptide (8-37)
Link: http://ctdbase.org/detail.go?type=chem&acc=C058636
